# coenzyme A diphosphatase activity

Organism: Caenorhabditis elegans
Source: Gene Ontology annotations
Aspect: molecular function
Evidence codes: IBA biological aspect of ancestor; IDA direct assay; IEA electronic annotation; ISS sequence or structural similarity

Catalysis of the reaction: an acyl-coenzyme A or its derivatives + H2O = adenosine 3',5'-bisphosphate + an acyl-4'-phosphopantetheine + 2 H+. This reaction can also use coenzyme A as a substrate.

Genes annotated directly (3):
- fitm-2 (Acyl-coenzyme A diphosphatase FITM2): enables, IEA; ISS
- ndx-3 (Nudix hydrolase 3): enables, IEA; IBA
- ndx-8 (Peroxisomal coenzyme A diphosphatase ndx-8): enables, IDA PMID:11943069; IEA; IBA

Identifier: GO:0010945
Parent terms: is a pyrophosphatase activity
